# somatic stem cell division (GO:0048103)

Organism: Drosophila melanogaster
Source: FlyEnrichr library GO Biological Process 2018
Set type: genes annotated to a Gene Ontology biological process

Genes (9):
- fs(1)Yb (female sterile (1) Yb)
- hh (hedgehog)
- hop (hopscotch)
- ptc (patched)
- shg (shotgun)
- Stat92E (Signal-transducer and activator of transcription protein at 92E)
- upd1 (unpaired 1)
- zfh1 (Zn finger homeodomain 1)
- Zfrp8 (Zinc finger protein RP-8)
